Osteocytes
Mus musculus, PanglaoDB

Organ: Bone
Germ layer: Mesoderm

Canonical markers (5):
- Efnb2 (ephrin B2)
- Fgf23 (fibroblast growth factor 23)
- Pdpn (podoplanin)
- Pfn1 (profilin 1)
- Sost (sclerostin)
